GO term: cellular response to folic acid
Species: Canis lupus familiaris
Database: Gene Ontology annotations
Description: Any process that results in a change in state or activity of a cell (in terms of movement, secretion, enzyme production, gene expression, etc.) as a result of a folic acid stimulus.
Identifier: GO:0071231
Synonyms: response to folate; response to vitamin B9
Parent terms: is a response to folic acid; is a cellular response to vitamin; is a cellular response to nitrogen compound; is a cellular response to oxygen-containing compound
Aspect: biological process
Evidence codes: IEA electronic annotation

Genes annotated directly: involved in, IEA (4):
LOC476816, A0A8I3MHS7, LOC609612, A0A8I3N5K8
